hydroxyacylglutathione hydrolase activity
Mus musculus, Gene Ontology annotations

Catalysis of the reaction: an S-(2-hydroxyacyl)glutathione + H2O = a 2-hydroxy carboxylate + glutathione + H+.

Identifier: GO:0004416
Parent terms: is a thiolester hydrolase activity
Aspect: molecular function
Evidence codes: IBA biological aspect of ancestor; IDA direct assay; IEA electronic annotation; ISO sequence orthology; ISS sequence or structural similarity

Genes annotated directly (3):
- Hagh (hydroxyacyl glutathione hydrolase): enables, IDA PMID:1914521; IDA (occurs in astrocyte) PMID:22171037; IEA; ISS; 2 more
- Haghl (hydroxyacylglutathione hydrolase-like): enables, IEA; IBA
- Pnkd (paroxysmal nonkinesiogenic dyskinesia): enables, IEA
